Organism: Danio rerio
Source: Gene Ontology annotations
Aspect: biological process
Evidence codes: IMP mutant phenotype

Genes annotated directly (1):
- nkx2.2a (NK2 homeobox 2a): acts upstream of or within, IMP PMID:19737431

GO term: spinal cord oligodendrocyte cell fate specification
The process in which a cell becomes capable of differentiating autonomously into an oligodendrocyte in an environment that is neutral with respect to the developmental pathway.
Identifier: GO:0021530
Parent terms: is a oligodendrocyte cell fate specification; part of spinal cord oligodendrocyte cell differentiation
